Organism: Homo sapiens
Source: miEAA, TransmiR Transcription factors precursor

microRNAs (7):
hsa-mir-1302-10 hsa-mir-155 hsa-mir-146b hsa-mir-146a hsa-mir-142 hsa-mir-183 hsa-mir-6859-3

microRNA set: FOXP3
